Organism: Gallus gallus
Source: Gene Ontology annotations
Aspect: molecular function
Evidence codes: IBA biological aspect of ancestor; IDA direct assay; IEA electronic annotation; ISS sequence or structural similarity

Genes annotated directly (16):
- ATF4 (activating transcription factor 4): contributes to, IEA
- CEBPB (CCAAT/enhancer binding protein beta): contributes to, IEA | enables, IBA
- CLOCK (clock circadian regulator): enables, IDA PMID:20345751; IEA
- EN2 (engrailed homeobox 2): enables, IDA PMID:12642491; IBA
- HOXB1 (homeobox B1): contributes to, IEA | enables, IBA; IEA
- HSF1 (heat shock transcription factor 1): enables, IDA PMID:8972228; IBA; IEA
- HSF3 (heat shock factor protein 3): enables, IDA PMID:8972228; IBA
- NFE2L1 (nuclear factor, erythroid 2 like 1): enables, IEA; IBA; ISS PMID:10601325; ISS PMID:11342101; 4 more
- NFYA (nuclear transcription factor Y subunit alpha): contributes to, IEA | enables, IEA
- NFYB (nuclear transcription factor Y subunit beta): contributes to, IBA
- NKX2-5 (NK2 homeobox 5): enables, ISS; IBA; IEA
- NPAS2 (neuronal PAS domain protein 2): enables, IDA PMID:20345751; IBA; IEA
- SNAPC3 (small nuclear RNA activating complex polypeptide 3): contributes to, IBA
- SNAPC4 (small nuclear RNA activating complex polypeptide 4): contributes to, IBA
- SOX3 (SRY-box 3): enables, ISS; IBA
- TBX5 (T-box 5): enables, IEA; IBA; ISS

Genes annotated directly: enables, IEA (89):
A0A8V0YNK0, A0A8V0ZEX7, A0A8V0ZQH1, AGO1, AR, ARX, ASCL1, ASCL2, ATF2, ATF7, ATOH1, CDK9, CDX2, CHD2, CHD7, CTCF, CUX2, CXorf65, DHX36, DNMT3A, E2F4, ELF1, ELF3, ELK3, ELK4,
ESR1, ESR2, ETS1, ETS2, ETV4, FLI1, GABPA, GTF2IRD1, HAND1, HDAC1, HIF1A, HNRNPU, ISL1, KDM1A, KDM2B, LHX2, MAX, MAZ, MED12, MLXIPL, MTA1, MTF1, NCOA2, NEUROD1, NEUROD6,
NFIL3, NFKBIZ, NKRF, NLRC5, NR3C1, NRIP1, NSD1, OGG1, PGR, PHOX2B, PRDM5, RAD23B, RBBP4, RBL2, REST, RXRA, SARS1, SIRT1, SIX6, SMYD3, SOX30, SUZ12, TARDBP, TBX4, TET1,
TET3, TFAP2C, TFAP4, THRAP3, TLX1, TOP1, WBP2, YAP1, ZBED1, ZBTB32, ZNF148, ZNF277, ZNF335, ZNF410

Genes annotated directly: enables, IBA (333):
A0A1D5P264, A0A1L1RJ75, A0A8V0WZT7, A0A8V0X0F5, A0A8V0X0V1, A0A8V0X3C2, A0A8V0X3L5, A0A8V0X3P4, A0A8V0X3Z2, A0A8V0X4E8, A0A8V0X551, A0A8V0X5S1, A0A8V0X5W2, A0A8V0X5X3, A0A8V0X683, A0A8V0X7E2, A0A8V0X7S8, A0A8V0X7W3, A0A8V0X880, A0A8V0X8N2, A0A8V0X9L6, A0A8V0XBV1, A0A8V0XHL7, A0A8V0XVE9, A0A8V0XXN4,
A0A8V0YA64, A0A8V0YIC8, A0A8V0YKD7, A0A8V0YMX5, A0A8V0YT17, A0A8V0YYM3, A0A8V0Z7E0, A0A8V0ZS31, A0A8V0ZVE5, A0A8V0ZWL3, A0A8V0ZWT4, A0A8V0ZYL9, A0A8V1A1Q0, A0A8V1A352, A0A8V1A7U3, A0A8V1A872, A0A8V1ADL2, A0A8V1ADP3, A0A8V1ADS8, A0A8V1AGV7, ARNTL, ARNTL2, ATF1, BATF, BSX,
CARF, CIART, CREB3L3, CREM, CRX, DACH2, DLX2, DLX6, DMRT1, DMRT2, DMRTA2, DMRTB1, DMTF1, E4F1, EGR1, EGR3, EGR4, EVX1, EVX2, FOXA2, FOXB1, FOXD1, FOXD3, FOXE1, FOXE3,
FOXI3, FOXK1, FOXL1, FOXO4, FOXO6, FOXP1, FOXP4, GATA1, GCM2, GFI1, GFI1B, GLI2, GLIS1, GLIS2, GLIS3, GMEB2, GNOT2, GRHL2, GSC2, GZF1, HBP1, HDX, HES1, HES5B, HES6,
HESC, HEY1, HHEX, HIVEP2, HIVEP3, HLF, HNF1B, HOXA1, HOXA11, HOXA13, HOXA2, HOXA3, HOXA4, HOXA6, HOXA7, HOXA9, HOXB13, HOXB2, HOXB4, HOXB6, HOXB9, HOXC10, HOXC13, HOXC9, HOXD10,
HOXD11, HOXD3, HOXD4, HOXD9, HSFX6, IKZF1, IKZF2, IKZF3, IKZF4, IKZF5, INSM2, IRF11, IRF2, IRF5, IRF6, IRX1, IRX2, IRX4, IRX6, KCNIP3, KLF11, KLF5L, KLF9, LOC100857850, LOC101748192,
LOC101748352, LOC101748630, LOC107051857, LOC112530140, LOC112531026, LOC112531072, LOC112531075, LOC112532885, LOC121106919, LOC121107540, LOC121107767, LOC121107768, LOC121107769, LOC121107783, LOC121108224, LOC121108244, LOC121108662, LOC121108664, LOC121108666, LOC121108667, LOC121112239, LOC419888, LOC424577, LOC426821, LOC427656,
LOC769000, LOC769660, LOC777082, LRRFIP1, MAF, MAFB, MAFF, MAFG, MAFK, MECOM, MEF2C, MEF2D, MESP1, MESP2, MKX, MNT, MSGN1, MXD1, MXD3, MXD4, MXI1, MYCL, MYF5, MYF6, MYT1,
NANOG, NFATC1, NFIC, NFIX, NHLH1, NKX1-2, NKX2-2, NKX2-3, NKX2-4, NKX2-6, NKX2-8, NOBOX, NOTO, NR1I3, NR2E1, NR2F2, NR4A1, NR5A2, OVOL3, OZFL1, P79775, PASD1, PAX1, PAX2, PAX7,
PAX9, PBX4, PITX1, PITX2, PKNOX2, PLAGL2, POGZ, POU1F1, POU3F1, POU3F3, POU3F4, POU4F1L, Pou5f3, POU6F2, PPARG, PPP1R36, PRDM13, PRDM16, PROX2, PRRX2, RARB, RAX2, RFX5, RFX6, RFX8,
RORBL, RORC, RUNX2, RUNX3, RX2, SATB1, SKI, SKOR1, SMAD10, SMAD2, SMAD3, SMAD4, SMAD9, SNAI2, SOX12, SOX14, SOX17, SOX2, SOX5, SOX6, SOX7, SP4, SP8, STAT2, STAT4,
STAT5A, TAL1, TAL2, TCF7, TCF7L1, TEAD3, TEAD4, TEF, TFEC, TGIF2, THRA, THRB, TP53, VAX1, VDR, VENTX, WIZ, ZBTB10, ZBTB20, ZBTB24, ZBTB26, ZBTB34, ZBTB37, ZBTB38, ZBTB43,
ZBTB45, ZBTB48, ZBTB7C, ZBTB8A, ZEB1, ZFAT, ZFHX4, ZIC2, ZIC4, ZIC5, ZNF131, ZNF212, ZNF236, ZNF276, ZNF280D, ZNF341, ZNF362, ZNF366, ZNF367, ZNF423, ZNF467, ZNF516, ZNF648, ZNF652, ZNF71,
ZNF711, ZNF76, ZNF767, ZNF7L, ZNF821, ZNFB3, ZNFY2, ZNFY4

Genes annotated directly: enables, IBA; IEA (177):
A0A8V0XFM8 A0A8V0XME4 A0A8V0XN14 A0A8V0XX09 A0A8V0XY91 A0A8V0YCN1 A0A8V0YFC0 A0A8V0YHD2 A0A8V0YYW8 A0A8V0Z636 A0A8V1A7R6 ARNT ARNT2 ATF6B BACH1 BACH2 BATF3 BCL11A BCL11B BHLHE40 BHLHE41 CCDC160 CEBPA CEBPD CREB3L4
DACH1 DLX5 EBF2 EN1 FEZF1 FEZF2 FOS FOSL2 FOXA1 FOXI1 FOXJ1 FOXJ2 FOXK2 FOXO1 FOXP2 FOXQ1 GATA2 GATA3 GATA4 GATA5 GATA6 GCM1 GLI1 GLI3 GMEB1
GRHL1 GRHL3 GSC GSX1 HESX1 HEYL HINFP HIVEP1 HNF1A HOXA10 HOXA5 HOXB3 HOXB7 HOXC11 HOXD13 HSF2 HSF4 IRF1 IRF4 IRF7 IRF8 JUN JUND KLF10 KLF12
KLF5 KLF7 KLF8 LOC101748577 LOC107048990 LOC107050199 LOC107053919 MAFA MEF2A MEF2B MEIS1 MEIS2 MEOX2 MITF MYB MYBL1 MYBL2 MYC MYCN MYOD1 MYOG NFATC2 NFATC3 NFIA NFIB
NFKB1 NFKB2 NHLH2 NKX3-1 NKX3-2 NKX6-2 NKX6-3 NR1D1 NR1D2 NR1H3 NR2F1 NR2F6 NR4A3 NR5A1 ONECUT1 ONECUT2 OTX1 OTX2 PAX5 PAX6 PKNOX1 PLAG1 POU2F1 POU3F2 POU4F1
POU4F2 POU4F3 PPARA PRDM1 PROX1 PRRX1 RARA REL RELA RFX2 RFX4 RORB RREB1 RUNX1 SIX3 SIX5 SKIL SMAD5 SOX1 SOX10 SOX11 SOX21 SOX8 SOX9 SP3
SREBF1 SREBF2 SRF STAT1 STAT3 STAT6 TCF12 TCF3 TCF7L2 TCFL5 TFCP2 TFCP2L1 TGIF1 TP73 WT1 YY2 ZBTB7B ZEB2 ZFHX3 ZGPAT ZIC1 ZIC3 ZNF395 ZNF536 ZNF639
ZNF644 ZNF750

Genes annotated directly: enables, IEA; IBA (34):
A0A8V0ZIL0 BCL6 E2F1 E2F2 E2F3 E2F5 E2F6 E2F7 E2F8 EOMES HNF4A HNF4beta HNF4G MGA MIXL1 NFAT5 NFE2L2 RBPJ RBPJL TBR1 TBX1 TBX15 TBX18 TBX19 TBX2
TBX20 TBX21 TBX22 TBX3 TBX6 TBXT TFEB ZBTB14 ZBTB17

Further genes annotated to more specific terms (24):
A0A8V0XXN0, ACACA, ATOH7, ATOH8, BHLHA15, BHLHE22, CREB3L1, ESRRG, HAND2, MYBBP1A, NEUROD2, NEUROD4, NEUROG2, NR6A1, OLIG2, OLIG3, PTF1A, RXRG, TCF15, TCF21, TCF4, TRIM24, TWIST1, USF1

GO term: RNA polymerase II cis-regulatory region sequence-specific DNA binding
Binding to a specific upstream regulatory DNA sequence (transcription factor recognition sequence or binding site) located in cis relative to the transcription start site (i.e., on the same strand of DNA) of a gene transcribed by RNA polymerase II.
Identifier: GO:0000978
Parent terms: is a RNA polymerase II transcription regulatory region sequence-specific DNA binding; is a cis-regulatory region sequence-specific DNA binding
Child terms with annotated genes: serum response element binding (1); sterol response element binding (3); estrogen response element binding (8); cAMP response element binding (7); retinoic acid-responsive element binding (4); vitamin D response element binding (3); E-box binding (46); N-box binding (1)
